microRNA set: Esophageal carcinoma
Species: Homo sapiens
Database: miEAA, MNDR precursor

microRNAs (2):
hsa-mir-4286, hsa-mir-451a
